GO term: negative regulation of wound healing, spreading of epidermal cells
Species: Macaca mulatta
Database: Gene Ontology annotations
Description: Any process that stops, prevents or reduces the frequency, rate or extent of wound healing, spreading of epidermal cells.
Identifier: GO:1903690
Synonyms: down regulation of wound healing, spreading of epidermal cells; down-regulation of wound healing, spreading of epidermal cells; downregulation of wound healing, spreading of epidermal cells
Parent terms: is a negative regulation of cell migration; is a negative regulation of wound healing; is a regulation of wound healing, spreading of epidermal cells
Regulates: negatively regulates wound healing, spreading of epidermal cells
Aspect: biological process
Evidence codes: IEA electronic annotation

Genes annotated directly (3):
- CLASP1 (cytoplasmic linker associated protein 1): involved in, IEA
- CLASP2 (cytoplasmic linker associated protein 2): involved in, IEA
- PHLDB2 (pleckstrin homology like domain family B member 2): involved in, IEA
